# Astasia

Organism: Homo sapiens
Source: Human Phenotype Ontology gene annotations

A postural abnormality characterized by the inability to stand without external support despite having sufficient muscle strength.

Genes with this phenotype in their diseases (1):
- NGLY1 (N-glycanase 1): Alacrimia-choreoathetosis-liver dysfunction syndrome (ORPHA:404454, occasional)

Identifier: HP:0020037
Parent terms: is a Abnormality of movement
